developmental and epileptic encephalopathy, 42
Homo sapiens, GenCC gene-disease validity submissions

Identifier: MONDO:0014917

Genes (1):
- CACNA1A (calcium voltage-gated channel subunit alpha1 A): moderate (autosomal dominant, Ambry Genetics); strong (autosomal dominant, Labcorp Genetics (formerly Invitae)) PMID:20156848 PMID:21703448; strong (autosomal dominant, G2P) PMID:11342703 PMID:11812585
